# Rad17 RFC-like complex

Organism: Gallus gallus
Source: Gene Ontology annotations
Aspect: cellular component
Evidence codes: IBA biological aspect of ancestor; IEA electronic annotation

A pentameric protein complex related to replication factor C, which loads a trimeric complex of checkpoint proteins (known as the checkpoint clamp or 9-1-1 complex) onto DNA at damage sites; functions in DNA damage cell cycle checkpoints. In Schizosaccharomyces pombe the subunits are known as Rad17, Rfc2, Rfc3, Rfc4, and Rfc5, while in Saccharomyces cerevisiae the subunits are known as Rad24p, Rfc2p, Rfc3p, Rfc4p, and Rfc5p.

Genes annotated directly (4):
- RAD17 (RAD17 checkpoint clamp loader component): part of, IEA; IBA
- RFC3 (replication factor C subunit 3): part of, IEA
- RFC4 (replication factor C subunit 4): part of, IEA
- RFC5 (replication factor C subunit 5): part of, IEA

Identifier: GO:0031389
Synonyms: Rad17-RFC; Rad17-RLC; Rad24p RFC-like complex; RFC (Rad17)
Parent terms: is a protein-containing complex; part of chromosome
